Organism: Sus scrofa
Source: Gene Ontology annotations
Aspect: biological process
Evidence codes: IBA biological aspect of ancestor; IEA electronic annotation

Genes annotated directly (3):
- CEP83 (centrosomal protein 83): involved in, IBA
- EZR (ezrin): involved in, IEA
- MISP (mitotic spindle positioning): involved in, IEA

GO term: establishment of centrosome localization
The directed movement of the centrosome to a specific location.
Identifier: GO:0051660
Synonyms: centrosome positioning; establishment of centrosome localisation
Parent terms: is a centrosome localization; is a establishment of localization in cell; is a establishment of organelle localization
